Gene set: TRPV4
Species: Homo sapiens
Database: Harmonizome dataset Pathway Commons Protein-Protein Interactions
Description: transient receptor potential cation channel, subfamily V, member 4. This gene encodes a member of the OSM9-like transient receptor potential channel (OTRPC) subfamily in the transient receptor potential (TRP) superfamily of ion channels. The encoded protein is a Ca2+-permeable, nonselective cation channel that is thought to be involved in the regulation of systemic osmotic pressure. Mutations in this gene are the cause of spondylometaphyseal and metatropic dysplasia and hereditary motor and sensory neuropathy type IIC. Multiple transcript variants encoding different isoforms have been found for this gene. [provided by RefSeq, Apr 2010] (NCBI Entrez Gene Database, 59341)
Link: http://www.ncbi.nlm.nih.gov/gene/59341
Set type: interacting protein
Association: protein-protein associations from low-throughput or high-throughput protein-protein interaction data
Measurement: association by data aggregation

Genes (311):
PPM1A, UBA52, MCM3, RPL14, PABPC3, SRRM2, SERBP1, TUBB4A, LYN, RPL7, POLR1B, RPS13, CDK3, TPM2, MYBPC1, DKC1, SF3B1, MYH6, DMD, HIF1AN, FBL, ARHGEF6, PACS1, MYH8, TNNT3,
HNRNPH1, AP3D1, PXN, MYBPC2, PKM, BCLAF1, RPL28, DLG4, PPP3R1, ALYREF, GRIN2C, NEFL, TLN1, PRKCA, MYH3, TUBB4B, RBM10, MOB1A, CLIC1, RPLP2, TCOF1, RPS8, EIF2AK4, TAB1, ARRB1,
MAP7, DYNC1H1, CANX, C1QBP, MYL6, CLTB, TPM1, OS9, SORBS3, MYBPC3, PACSIN1, PRKCD, GRIN2D, HSPA5, TCAP, THRAP3, ACTN2, RPS7, HNRNPA0, TPM4, MYH9, ACTBL2, HTATSF1, VPS35, EEF1A2,
RAB3A, SLC17A7, RPL18, TRPV1, HSPA8, UBC, RPL21, KCNAB1, HNRNPF, SPIN3, AP2A1, CNGB1, HNRNPD, ACTG2, ACTN3, HSPA1L, LBR, TNNI1, CAPN1, EFTUD2, SORBS1, NOP10, SPIN1, YBX3, NUCLEOLIN,
TNNC2, SNAP25, TNNT2, TRIM28, GRIN2A, TUBB2A, RPS3A, SYT1, PPP2R1A, RASGRF2, STXBP1, RASGRP2, YWHAE, PRMT5, GRIN1, CAMK2B, SF3B3, LIMA1, CSNK2A1, SDC3, SPTAN1, H1-1, PRKCZ, RASGRP4, MYL9,
ARHGAP21, HSP90AB1, CTPS1, XRCC6, VAMP2, AKAP9, RPLP0, NFATC1, TNNT1, TUBA1C, G3BP2, DCD, KRIT1, ITCH, VIM, SF3B2, RPS19, YWHAH, YES1, CNGA1, RPLP1, WDR77, PLA2G4A, PPP3CA, RANGAP1,
RIMS1, ACTB, TUBA8, NFATC3, NPM1, HNRNPC, CAPZA2, PTBP1, CCT6A, RAB11FIP5, RPL3, RPS17, XRCC5, MAP1B, NKTR, HNRNPH2, SRC, PPFIA1, LEO1, H2BC17, LCK, MYL1, PABPC1, PRMT1, NOP56,
RPS3, RPN2, UBB, CFL1, PPFIA4, MYL3, ITGB5, YBX1, TMOD1, ANXA2, DDX1, SPTBN1, HNRNPA1, CAMK2A, TUBA1A, PACSIN3, HSPA1B, RPL15, TMOD3, PPFIA3, ARRB2, MYL12B, EIF4B, PACSIN2, RASGRF1,
CLTA, VCL, SCYL2, STX1A, TUBA3C, MYL4, HNRNPM, MYL6B, CAPZA1, RHO, PPFIA2, ARPC5L, NEB, HNRNPK, PRKCB, TUBA4A, DES, ITGA1, EEF2, GSN, ACTA2, RPL7A, ERH, AP2B1, RPL6,
MYH11, TUBB3, PFKFB3, P4HB, RPL12, BOLA2, SDHA, STK38, H2AC21, WDR26, GAPDH, TNNI2, TSPOAP1, FASN, NAA10, HNRNPR, GRIN2B, DDX3X, DGKE, IGF2BP1, HNRNPU, RPL31, CPLX1, DHX15, TPM3,
PPM1B, POLR1A, RPS6, MYL2, POLR1F, PRKACA, CALD1, MYH10, TNNC1, FYN, SNRPD1, POTEKP, CTNNA1, CAMK2D, SAG, NOLC1, RASGRP1, COPRS, TTN, TNNI3, MYO1C, UNC13B, SPINDOC, NFATC2, FLNA,
CTTN, CDK13, PYGM, DBN1, CHUK, H1-10, CAMK2G, ZRANB2, CALM1, PPP1R12A, YWHAQ, RPL22, CDK7, PPP3CB, YWHAB, PYGB, CPNE1, LMOD1, CSNK1A1L, SYT5, PABPC4, DGKZ, NAP1L1, NONO, MAPK1,
ILF3, HCK, PYGL, CTNND1, CLNS1A, ARR3, SFPQ, UBR5, YWHAG, HDAC2, SNRPD2
